# membrane hyperpolarization

Organism: Xenopus tropicalis
Source: Gene Ontology annotations
Aspect: biological process
Evidence codes: IBA biological aspect of ancestor

The process in which membrane potential increases with respect to its steady-state potential, usually from negative potential to a more negative potential. For example, during the repolarization phase of an action potential the membrane potential often becomes more negative or hyperpolarized before returning to the steady-state resting potential.

Genes annotated directly (1):
- kctd7 (potassium channel tetramerization domain containing 7): involved in, IBA

Identifier: GO:0060081
Parent terms: is a regulation of membrane potential
